Organism: Homo sapiens
Source: Harmonizome dataset GeneRIF Biological Term Annotations
Set type: biological term
Association: gene-biological term associations from literature-supported statements describing functions of genes
Measurement: association by literature curation

Genes (6):
- CFTR (CF transmembrane conductance regulator)
- DNAJC5 (DnaJ heat shock protein family (Hsp40) member C5)
- HSPA8 (heat shock protein family A (Hsp70) member 8)
- MARCKS (myristoylated alanine rich protein kinase C substrate)
- SGTA (small glutamine rich tetratricopeptide repeat co-chaperone alpha)
- STUB1 (STIP1 homology and U-box containing protein 1)

Gene set: csp
A benign, borderline, or malignant fibroepithelial neoplasm arising from the breast and rarely the prostate gland. It may recur following resection. The recurrence rates are higher for borderline and malignant phyllodes tumors. In borderline and malignant phyllodes tumors metastases to distant anatomic sites can occur. The incidence of metastases is higher in malignant phyllodes tumors.. A type of connective tissue neoplasm arising from intralobular stroma of the BREAST. It is characterized by the rapid enlargement of an asymmetric firm mobile mass. Histologically, its leaf-like stromal clefts are lined by EPITHELIAL CELLS.|A type of connective tissue neoplasm typically arising from intralobular stroma of the breast. It is characterized by the rapid enlargement of an asymmetric firm mobile mass. Histologically, its leaf-like stromal clefts are lined by EPITHELIAL CELLS. Rare phyllodes tumor of the prostate is also known. (Experimental Factor Ontology, EFO_0000653)
